Organism: Homo sapiens
Source: ChEA3, ARCHS4 co-expression library
Content: the 300 genes whose expression follows the factor's most closely across public RNA-seq samples

Co-expressed genes (300):
WTIP, CCDC125, CCDC122, INTU, FAM228B, FRK, RPAP2, CFAP69, SHISA9, TMEM212, WDPCP, KIAA1328, GADL1, ASB3, HTN1, MIPOL1, FBXO15, TIGD1, FSIP2, ADAMTSL3, ADAM32, ZNF670-ZNF695, CCDC169, KCNV1, ASTN2,
CLN5, ACOT11, TMEM182, AKR1B15, ATP9B, PCDHA4, B4GALNT2, ZNF471, CYSLTR1, ODF2L, SULT1B1, INO80C, MCF2L2, TEX9, STK33, KCNB1, FGF13, MYLK3, NXNL2, REXO1L1P, TPH2, IGFL4, HNRNPA1P54, MYORG, OLA1P3,
ZSCAN30, TTC7B, ATXN3, KIR3DX1, SPTLC3, RASEF, UNC80, SRD5A1, CAPS2, CCDC144A, HELB, FAM221A, NEDD4, SPATA6L, ABCA9, GALR1, ORC4, CYB5R5, TCAF2, CFAP54, BLOC1S6, ZNF445, CYP46A1, ZNF562, ZNF37BP,
ZNF37A, APOL4, MORC4, CA5A, SFT2D2, POTEC, XRCC2, ZBTB8B, TRAPPC3L, GPR137C, EPPIN, CYB5R4, MPV17L, ATP10B, TOGARAM2, SLC14A2, KCNE4, LDHAL6CP, PARP15, DDHD1, ASPA, ERVW-1, CCDC30, ZNF793, EFCAB6,
PEAK1, ABCC9, TMEM45A, SZT2, HTRA4, DPY19L2P2, ANKRD20A3P, SHC4, ZDHHC15, GLIPR1L2, EFCAB12, GSTO2, FCRL5, PUS7L, ACBD7, AP4S1, ZNF891, PKD1L2, DYNAP, RPS6KA5, HLA-DQA1, EFCAB3, SLC22A25, METTL21A, CMSS1,
GRAMD4P3, KIAA2012, ZNF431, CCDC90B, EYS, POU5F2, DELEC1, SLC35E3, PATE4, TCTN1, ANKLE1, WHAMMP3, EFHC1, MGAT4C, SLFN12L, ALG11, RDH16, ZNF774, KYNU, MTO1, ZNF506, KPNA5, ZNF280D, PPIAL4G, TSLIG3C,
LHFPL5, CDKL5, ZNF713, HLA-L, ANKRD20A8P, ZNF26, CCDC144BP, NEGR1, TBC1D32, DMAC2L, CFAP92, LRRC57, TMC2, CEP43, MMS22L, CYP3A5, GK5, ANKRD36BP2, EPB41L4A, CNKSR3, TTC34, GNRHR2, ZNF8, OPHN1, RNFT2,
PPP5D1P, SLC27A5, NPFFR1, XKR9, KIF6, ZNF382, ANKRD20A19P, TCEANC2, GLB1L3, ALPK1, C2CD3, UGGT2, TMEM192, AGO3, FOXL2NB, HTN3, NPAP1, L2HGDH, RILPL1, SLC9A4, CECR7, FAM47E, TRIM73, ZNF480, MAGI2,
PRDM5, TCF23, ZNF556, ZNF383, CSPG4P12, SHPRH, APH1A, BCAS4, CRYBB2P1, MAB21L3, HYKK, MBD5, FAM227A, ZBTB8A, KLRD1, SZRD1, ZNF780A, WFDC1, TRMT9B, DNAJC10, RAD51D, SCART1, POLR2J3, ARL10, OR11A1,
GTF2IP7, KATNAL2, HINFP, CA5B, LCLAT1, ZNF850, USP33, HCAR1, RAB35, DRC8, KLF8, GSG1, PLEKHA5, GABPB2, PRDM7, ARHGAP28, SDF4, NOS1, MED9, CCDC148, ISY1-RAB43, SFXN2, TRIM72, GTF2IRD2, RPS6KL1,
OR7D2, TLCD2, PGM5P2, XKR4, U2AF2, CYP27C1, RAB5C, HERC2P5, HERC2P8, PCDHB1, NUCB1, RAB1B, PGBD4, PGBD2, RBM28, SEC61A1, OPRM1, F2RL3, SCLY, GYG2P1, ZNF675, ZNF621, ZNF333, ZNF829, ZNF674,
GANAB, SBSPON, TBC1D8B, PAAF1, FAM111B, ZNF667, ZNF19, UNC79, USP8, SPINK9, NUGGC, LRRC74B, TEX35, HSD17B2, DLEU1, OPRD1, ZNF665, XPNPEP3, UTS2B, ZNF483, CAPNS1, C5AR2, CHRNA7, SKINT1L, MOGS

Transcription factor: ZNF519 (zinc finger protein 519)
